GPX2 (Homo sapiens): relations recorded in MSigDB transcription factor motif sets

GPX2 has its expression controlled by GFI1; GTF2A1; GTF2A2; HNF4A; LEF1; MAFG; MAZ; NFE2L2 [PMID 22546375]; PAX4; TCF3; TCF4.